Compound: Ginkgolic Acid
Species: Homo sapiens
Database: Probes & Drugs

Targets (17):
- F7 (coagulation factor VII): biochemical pActivity 4.5
- PLCG1 (phospholipase C gamma 1): biochemical pActivity 4.69
- MUS81 (MUS81 structure-specific endonuclease subunit): cellular pActivity 5.84
- HSD17B10 (hydroxysteroid 17-beta dehydrogenase 10): biochemical pActivity 4.4
- MMP2 (matrix metallopeptidase 2): biochemical pActivity 5.2
- SGMS2 (sphingomyelin synthase 2): biochemical pActivity 5.82
- FASN (fatty acid synthase): biochemical pActivity 4.77
- ALOX15 (arachidonate 15-lipoxygenase): biochemical pActivity 5.8
- MAPT (microtubule associated protein tau): biochemical pActivity 4.75
- SGMS1 (sphingomyelin synthase 1): biochemical pActivity 5.82
- OLR1 (oxidized low density lipoprotein receptor 1): biochemical pActivity 4.3
- SAE1 (SUMO1 activating enzyme subunit 1): biochemical pActivity 5.52
- ECE1 (endothelin converting enzyme 1): cellular pActivity 5.84
- F3 (coagulation factor III, tissue factor): biochemical pActivity 4.5
- FBXO3 (F-box protein 3): biochemical pActivity 4.8
- REP: biochemical pActivity 5.27
- KDM4E (lysine demethylase 4E): biochemical pActivity 4.4
